# netrin-activated signaling pathway

Organism: Drosophila melanogaster
Source: Gene Ontology annotations
Aspect: biological process
Evidence codes: IEA electronic annotation; IGI genetic interaction; IMP mutant phenotype; IPI physical interaction

The series of molecular signals initiated by the binding of a netrin protein to its receptor on the surface of the target cell, and ending with the regulation of a downstream cellular process, e.g. transcription. Netrins can act as chemoattractant signals for some cells and chemorepellent signals for others. Netrins also have roles outside of cell and axon guidance.

Genes annotated directly (3):
- fra (frazzled): involved in, IEA
- Trim9 (Tripartite motif containing 9): involved in, IMP PMID:21338947; IGI with fra PMID:22084112; IPI with fra PMID:22084112; IPI with pico PMID:22084112
- unc-5 (unc-5): involved in, IEA

Identifier: GO:0038007
Synonyms: netrin signaling pathway; netrin-activated signal transduction pathway; netrin-activated signalling pathway; netrin-mediated signaling pathway
Parent terms: is a cell surface receptor signaling pathway
